positive regulation of metalloendopeptidase activity (GO:1904685)
Mus musculus, miEAA, GO Annotations mature

microRNAs (2):
mmu-miR-205-5p, mmu-miR-29b-3p
